GO term: substrate localization to autophagosome
Species: Macaca mulatta
Database: Gene Ontology annotations
Description: The localization process by which an autophagic substrate is delivered to a forming autophagosome.
Identifier: GO:0061753
Synonyms: substrate sequestration to autophagosome; substrate sequestration to phagophore
Parent terms: is a establishment of localization in cell; part of autophagosome assembly
Aspect: biological process
Evidence codes: IEA electronic annotation

Genes annotated directly (3):
- SMURF1 (SMAD specific E3 ubiquitin protein ligase 1): involved in, IEA
- IRGQ (immunity related GTPase Q): involved in, IEA
- TOM1 (target of myb1 membrane trafficking protein): involved in, IEA
